GLIS1 (GLIS family zinc finger 1)
Homo sapiens, ChEA3 tissue library, ovary

Content: genes co-expressed with the factor in samples of this tissue

Co-expressed genes (300):
AC009065.1, RIN1, PDCL3P5, AC000095.9, RP5-849H19.2, RAD1P1, RP11-679I18.4, DRC7, UBE2L4, SFR1P1, CDCA4P1, RPL23AP80, RP11-30L15.4, FDPSP4, SETP7, AC002075.4, ATOH7, RP11-158D2.1, EBAG9P1, RP11-262M14.2, AC108059.4, AC007064.22, RPLP2P1, RPS7P12, OR4A11P,
MIX23P5, RP11-646E18.3, CTA-326K9.1, RP11-609L23.2, RPL12P21, CICP2, AC002310.10, TAF9BP2, RPS27P29, RP1-308E4.1, RP11-419M24.1, RP11-336N8.2, RP11-252I14.1, RP11-87O11.1, SAP18P2, MGAT4EP, AC005086.2, VN2R3P, ACRBP, RP11-417N10.5, SLC19A4P, HSPE1P27, OR4N1P, RP11-534L20.4, AC093106.6,
SERPINB13, RP11-179A10.2, HNRNPA3P1, RPL29P12, DNAJC19P8, TRBV5-6, RP11-255B23.1, GSTT4, SETP1, COLEC10, RP11-341D18.5, RP11-123N4.4, CD8B2, KRT8P3, CBX5P1, OR2V1, RP5-994D16.11, SLC4A9, RP11-34P13.16, SLAMF9, UCN2, HNRNPDLP2, RP11-397J20.1, RP11-393I2.2, RPS27P23,
TBX5, XKR3, RALGPS2, KRTAP5-4, ZAR1L, RP11-430C1.2, CTRL, YPEL2, OGFOD1P1, OR5P4P, RP11-173G21.1, RP13-177J6.4, SLC39A12, RNF212B, RP11-6B6.3, CTD-2122P11.1, UNC93B6, CTD-2535L24.2, NUDT18, YJEFN3, SUPT3H, KRT17P3, RP5-961K14.2, RP11-313I2.5, AC087163.2,
RP11-12A20.4, RP1-140K8.2, PTGES3P3, AP5B1, CTD-2318O12.1, C1orf35, FRA10AC1, RGS6, CDH15, LOXL2, SDAD1P1, NKX2-4, HSFY2, ICAM5, RAB6C, KLHDC1, LETM1P2, POM121L9P, CTD-2090I13.3, ZSCAN5DP, CLNS1AP1, FAM43B, MORN4, NOXRED1, ARHGEF19,
RBMXP4, RP11-9L18.2, ITGB3, RPL14P3, RP11-561O4.1, SLAMF7, RNASEH2A, TREX2, RP11-193H5.8, DNAJB12, TPM3P7, SUV39H1, JRKL, EFCC1, RP11-97C18.1, MNMIP1, PDE8A, TATDN2P1, ETV2, DRC4, ZNF215, PNRC2P1, TATDN2P3, LILRA1, NOP56P3,
LURAP1, ZNF843, C1orf216, RP11-706C16.13, DUOXA1, RP11-72B4.2, RP11-305B6.1, AC015688.3, RP11-20I20.1, USP17L19, RP11-697E2.7, RP11-491H9.3, RP11-208G20.3, GABRA6, CTD-3138B18.4, CREB3L1, RPSAP9, RPL7P10, RHBDF1P1, PLCL1, FIGNL2, RP11-411B6.6, AC007325.2, DUSP29, GPR141,
L1TD1, TLR8, CLIP2, TUBB1P2, RPS9P1, RP13-512J5.1, PCDHB9, FXYD2, ATP5F1AP1, MGST3, KPNA7, GIMAP7, NPB, PMS2P5, USP32P3, AC093724.2, TRMO, CHAT, ARFGAP1, GSG1L, ENO2, AC254788.1, CH17-431G21.1, PRODH, FAM91A3P,
CA6, ARHGEF25, BOLA2P3, IGKV3-7, ZDHHC22, EHBP1L1, NMNAT1, FXYD6-FXYD2, CRIPTO, RP11-674I16.2, KIFC3, CTD-2049O17.1, RP4-777O23.3, ADA, PCDHGA1, HNF1B, SLC25A2, GPRC5C, RIMKLA, CRYM, ARSA, PMCHL1, SLC25A5P7, FLYWCH1, CXCL5,
APC2, PCDHGB9P, DCDC2C, TTC7B, IRGQ, ZGLP1, GDF6, PFKFB3, RP11-23E10.4, TENM4, C1orf74, COL7A1, C14orf180, SKOR1, GAL3ST1, ILF2P1, CICP4, RP11-339B9.1, OFD1P17, CTDP1, TAS2R20, TMEM120A, ICAM3, CLSTN2, RPL38P4,
WNT6, ANKRD9, FOXE1, FAM216B, CCM2L, MARK2, PPP1R12BP2, SULT1C2, ZSCAN16, RAP2CP1, THAP9, STAG3L5P, RP11-5A19.5, INPP5B, HSPA8P7, NYAP1, ZNF239, BRSK2, SLCO4A1, RP11-356M20.1, CLDN2, MARCHF2, RP11-113D19.9, TCEANC2, PRICKLE2,
TAS2R15P, LOC440461, MTIF2, GIMAP5, KCNJ16, SMN2, CARD10, DNASE1L2, KMT5C, AC005559.3, BDH1, RP11-434H6.2, MTATP8P2, RPSAP54, CTNS, ZNF488, PPP1R3G, RP11-567O18.1, ASCL5, TRIM74, POMT2, FKBP1B, RASL11A, TRNP1, NPM1P47
